male mating behavior (GO:0060179)
Rattus norvegicus, miEAA, GO Annotations indirect mature

microRNAs (9):
- rno-miR-132-3p
- rno-miR-144-3p
- rno-miR-21-3p
- rno-miR-21-5p
- rno-miR-212-3p
- rno-miR-216a-5p
- rno-miR-26a-5p
- rno-miR-26b-5p
- rno-miR-351-5p
